Organism: Homo sapiens
Source: Harmonizome dataset GeneRIF Biological Term Annotations
Set type: biological term
Association: gene-biological term associations from literature-supported statements describing functions of genes
Measurement: association by literature curation

Genes (84):
- ABCB1 (ATP binding cassette subfamily B member 1)
- AIMP1 (aminoacyl tRNA synthetase complex interacting multifunctional protein 1)
- AMH (anti-Mullerian hormone)
- AQP4 (aquaporin 4)
- BCHE (butyrylcholinesterase)
- BCL2 (BCL2 apoptosis regulator)
- BIRC5 (baculoviral IAP repeat containing 5)
- BMP2 (bone morphogenetic protein 2)
- CCL11 (C-C motif chemokine ligand 11)
- CCL24 (C-C motif chemokine ligand 24)
- CCNT1 (cyclin T1)
- CCR5 (C-C motif chemokine receptor 5)
- CD4 (CD4 molecule)
- CFTR (CF transmembrane conductance regulator)
- COL18A1 (collagen type XVIII alpha 1 chain)
- COL2A1 (collagen type II alpha 1 chain)
- CSF2 (colony stimulating factor 2)
- CTLA4 (cytotoxic T-lymphocyte associated protein 4)
- CXCL8 (C-X-C motif chemokine ligand 8)
- DRD2 (dopamine receptor D2)
- EDN1 (endothelin 1)
- ELN (elastin)
- ENO2 (enolase 2)
- EPO (erythropoietin)
- F2RL1 (F2R like trypsin receptor 1)
- FGF2 (fibroblast growth factor 2)
- FGFR1 (fibroblast growth factor receptor 1)
- FGL1 (fibrinogen like 1)
- FOLH1 (folate hydrolase 1)
- GCG (glucagon)
- GDNF (glial cell derived neurotrophic factor)
- GHRL (ghrelin and obestatin prepropeptide)
- H1-8 (H1.8 linker histone)
- HCN2 (hyperpolarization activated cyclic nucleotide gated potassium and sodium channel 2)
- HGF (hepatocyte growth factor)
- HLA-DRB1 (major histocompatibility complex, class II, DR beta 1)
- HP (haptoglobin)
- IFNG (interferon gamma)
- IFNL3 (interferon lambda 3)
- IGF2 (insulin like growth factor 2)
- IHH (Indian hedgehog signaling molecule)
- IL17A (interleukin 17A)
- IL22 (interleukin 22)
- IL24 (interleukin 24)
- IL6 (interleukin 6)
- ITGA2B (integrin subunit alpha 2b)
- ITGB3 (integrin subunit beta 3)
- KCNH2 (potassium voltage-gated channel subfamily H member 2)
- KCNQ1 (potassium voltage-gated channel subfamily Q member 1)
- KIR2DL2 (killer cell immunoglobulin like receptor, two Ig domains and long cytoplasmic tail 2)
- KISS1 (KiSS-1 metastasis suppressor)
- MAPT (microtubule associated protein tau)
- MIR520E (microRNA 520e)
- MIR93 (microRNA 93)
- MME (membrane metalloendopeptidase)
- MYC (MYC proto-oncogene, bHLH transcription factor)
- MYOD1 (myogenic differentiation 1)
- NF1 (neurofibromin 1)
- NGF (nerve growth factor)
- NR1I2 (nuclear receptor subfamily 1 group I member 2)
- PAX5 (paired box 5)
- PLAU (plasminogen activator, urokinase)
- PLCZ1 (phospholipase C zeta 1)
- POMC (proopiomelanocortin)
- PRKN (parkin RBR E3 ubiquitin protein ligase)
- PROM1 (prominin 1)
- PTGIS (prostaglandin I2 synthase)
- PTP4A3 (protein tyrosine phosphatase 4A3)
- RLN2 (relaxin 2)
- RPE65 (retinoid isomerohydrolase RPE65)
- S100A4 (S100 calcium binding protein A4)
- SCN5A (sodium voltage-gated channel alpha subunit 5)
- SGSH (N-sulfoglucosamine sulfohydrolase)
- SLC1A3 (solute carrier family 1 member 3)
- SLC6A4 (solute carrier family 6 member 4)
- SNCA (synuclein alpha)
- SOD1 (superoxide dismutase 1)
- TGFB2 (transforming growth factor beta 2)
- TP53 (tumor protein p53)
- TXN (thioredoxin)
- TXNDC8 (thioredoxin domain containing 8)
- VEGFA (vascular endothelial growth factor A)
- VEGFD (vascular endothelial growth factor D)
- WBP2NL (WBP2 N-terminal like)

Gene list: injection
